Organism: Saccharomyces cerevisiae S288C
Source: Gene Ontology annotations
Aspect: biological process
Evidence codes: NAS non-traceable author statement

Genes annotated directly (1):
- VPS4 (AAA family ATPase VPS4): involved in, NAS PMID:20616062

Complexes and other annotated entities (1):
- VPS4 complex: involved in, NAS PMID:20616062

GO term: midbody abscission
The process by which the midbody, the cytoplasmic bridge that connects the two prospective daughter cells, is severed at the end of mitotic cytokinesis, resulting in two separate daughter cells.
Identifier: GO:0061952
Synonyms: cell separation during cytokinesis; cytokinetic abscission
Parent terms: is a membrane organization; is a mitotic cytokinetic process
